cyclooxygenase pathway
Rattus norvegicus, Gene Ontology annotations

The chemical reactions and pathways by which prostaglandins are formed from arachidonic acid, and in which prostaglandin-endoperoxide synthase (cyclooxygenase) catalyzes the committed step in the conversion of arachidonic acid to the prostaglandin-endoperoxides PGG2 and PGH2.

Identifier: GO:0019371
Parent terms: is a arachidonate metabolic process; part of prostaglandin biosynthetic process
Aspect: biological process
Evidence codes: IBA biological aspect of ancestor; IDA direct assay; IEA electronic annotation; ISO sequence orthology; ISS sequence or structural similarity

Genes annotated directly (10):
- Sco1 (synthesis of cytochrome C oxidase 1): acts upstream of or within, ISO
- Ptgs1 (prostaglandin-endoperoxide synthase 1): involved in, IBA; ISO
- Cthrc1 (collagen triple helix repeat containing 1): involved in, IBA
- Ptges2 (prostaglandin E synthase 2): involved in, IEA; ISO
- Sphk1 (sphingosine kinase 1): involved in, IDA PMID:18723875
- Sigmar1 (sigma non-opioid intracellular receptor 1): involved in, IDA PMID:35487254
- Ptgds (prostaglandin D2 synthase): involved in, IEA; ISO
- Hpgds (hematopoietic prostaglandin D synthase): involved in, IEA; ISO
- Ptgs2 (prostaglandin-endoperoxide synthase 2): acts upstream of or within, ISO | involved in, ISS; IBA; ISO
- AABR07054614.1: involved in, IEA

Genes annotated directly: involved in, ISO (5):
Bdkrb1 Prxl2b Ptges Ptges3 Ptgis
